Organism: Homo sapiens
Source: miEAA, miRTarBase mature

microRNAs (5):
hsa-miR-106b-5p, hsa-miR-377-3p, hsa-miR-125a-5p, hsa-miR-9-5p, hsa-miR-24-3p

microRNA set: CD34
